GO term: regulation of defense response to bacterium
Species: Rattus norvegicus
Database: Gene Ontology annotations
Description: Any process that modulates the frequency, rate or extent of defense response to bacterium.
Identifier: GO:1900424
Synonyms: regulation of defence response to bacteria; regulation of defence response to bacterium; regulation of defense response to bacteria
Parent terms: is a regulation of response to biotic stimulus; is a regulation of defense response; is a regulation of response to external stimulus
Regulates: regulates defense response to bacterium
Child terms with annotated genes: negative regulation of defense response to bacterium (7); positive regulation of defense response to bacterium (14)
Aspect: biological process
Evidence codes: IEA electronic annotation; ISO sequence orthology

Genes annotated directly (2):
- Syt11 (synaptotagmin 11): involved in, ISO
- Foxp1 (forkhead box P1): involved in, IEA; ISO

Further genes annotated to more specific terms (20):
Arg2, Cyba, Duox1, Emilin1, Emilin2, Grn, Havcr2, Klk1c10, Lgals5, Mapkbp1, Mir181b1, Mir181b2, Mmrn2, Nlrp10, Nod2, Pgc, Pten, Rab34, Spink5, Unc13b
